Organism: Rattus norvegicus
Source: Gene Ontology annotations
Aspect: molecular function
Evidence codes: EXP inferred from experiment; IBA biological aspect of ancestor; IDA direct assay; IEA electronic annotation; IMP mutant phenotype; ISO sequence orthology

Genes annotated directly (3):
- Slc12a3 (solute carrier family 12 member 3): enables, IBA
- Slc12a2 (solute carrier family 12 member 2): enables, IMP PMID:12556450; IBA; IEA; ISO
- Slc12a1 (solute carrier family 12 member 1): enables, IDA PMID:16291577; EXP PMID:8021284; IBA; ISO

GO term: sodium:potassium:chloride symporter activity
Enables the transfer of a solute or solutes from one side of a membrane to the other according to the reaction: Na+(out) + K+(out) + Cl-(out) = Na+(in) + K+(in) + Cl-(in).
Identifier: GO:0008511
Synonyms: sodium/potassium/chloride symporter activity
Parent terms: is a potassium:sodium symporter activity; is a sodium:chloride symporter activity; is a potassium:chloride symporter activity
